Organism: Gallus gallus
Source: Gene Ontology annotations
Aspect: molecular function
Evidence codes: IEA electronic annotation

Genes annotated directly (1):
- GALE (UDP-galactose-4-epimerase): enables, IEA

GO term: UDP-N-acetylglucosamine 4-epimerase activity
Catalysis of the reaction: UDP-N-acetyl-D-glucosamine = UDP-N-acetyl-D-galactosamine.
Identifier: GO:0003974
Parent terms: is a racemase and epimerase activity, acting on carbohydrates and derivatives
